Set: monosaccharide transmembrane transporter activity
Species: Homo sapiens
Database: Harmonizome dataset GO Molecular Function Annotations 2023
Description: Catalysis of the transfer of a monosaccharide from one side of a membrane to the other. (Gene Ontology, GO_0015145)
Link: http://amigo.geneontology.org/amigo/term/GO:0015145
Set type: molecular function
Association: gene-molecular function associations from curated gene annotations
Measurement: association by literature curation

Genes (7):
SLC23A2, SLC2A2, SLC5A1, SLC5A3, SLC2A11, SLC2A7, SLC2A9
